Organism: Mus musculus
Source: miEAA, GO Annotations indirect mature

microRNAs (5):
- mmu-let-7b-5p
- mmu-miR-297a-5p
- mmu-miR-3968
- mmu-miR-5123
- mmu-miR-9-5p

microRNA set: protein insertion into ER membrane (GO:0045048)
